mesodermal cell differentiation (GO:0048333)
Danio rerio, FishEnrichr library GO Biological Process GeneRIF Predicted zscore

Set type: genes predicted for the term from their co-expression with genes already linked to it

Genes (98):
- atp2b1a (ATPase plasma membrane Ca2+ transporting 1a)
- nucleolin (nucleolin multifunctional protein)
- snai1a (snail family zinc finger 1a)
- popdc2 (popeye domain cAMP effector 2)
- tnnt2a (troponin T type 2a (cardiac))
- itga5 (integrin subunit alpha 5)
- fbl (fibrillarin rRNA 2'-O-methyltransferase)
- aplnrb (apelin receptor b)
- bmp2b (bone morphogenetic protein 2b)
- crabp2b (cellular retinoic acid binding protein 2, b)
- foxc1a (forkhead box C1a)
- her1 (hairy-related 1)
- spry4 (sprouty homolog 4 (Drosophila))
- nppa (natriuretic peptide A)
- lft1 (lefty1)
- nppb (natriuretic peptide B)
- etv5b (ETS variant transcription factor 5b)
- has2 (hyaluronan synthase 2)
- akap12b (A-kinase anchoring protein 12b)
- hes6 (hes family bHLH transcription factor 6)
- tpm4a (tropomyosin 4a)
- fbxo5 (F-box protein 5)
- gsc (goosecoid)
- pcsk5a (proprotein convertase subtilisin/kexin type 5a)
- cyp26a1 (cytochrome P450 family 26 subfamily A member 1)
- gna13a (G protein subunit alpha 13a)
- her7 (hairy and enhancer of split related-7)
- ism1 (isthmin 1)
- psenen (presenilin enhancer, gamma-secretase subunit)
- gata6 (GATA binding protein 6)
- rbm24a (RNA binding motif protein 24a)
- wnt5b (wingless-type MMTV integration site family, member 5b)
- cdx4 (caudal type homeobox 4)
- her2 (hairy-related 2)
- myf5 (myogenic factor 5)
- fgf24 (fibroblast growth factor 24)
- foxi1 (forkhead box i1)
- slc16a1b (solute carrier family 16 member 1b)
- pcdh18b (protocadherin 18b)
- pbx4 (pre-B-cell leukemia transcription factor 4)
- smo (smoothened, frizzled class receptor)
- ror2 (receptor tyrosine kinase-like orphan receptor 2)
- apela (apelin receptor early endogenous ligand)
- mespba (mesoderm posterior ba)
- metap2b (methionyl aminopeptidase 2b)
- fgf3 (fibroblast growth factor 3)
- gfi1aa (growth factor independent 1A transcription repressor a)
- slc17a8 (solute carrier family 17 member 8)
- ruvbl2 (RuvB-like AAA ATPase 2)
- nog1 (noggin 1)
- six1b (SIX homeobox 1b)
- meox1 (mesenchyme homeobox 1)
- hey1 (hes related family bHLH transcription factor with YRPW motif 1)
- qkia (QKI, KH domain containing, RNA binding a)
- kif7 (kinesin family member 7)
- fzd7a (frizzled class receptor 7a)
- s100s (S100 calcium binding protein S)
- yap1 (Yes1 associated transcriptional regulator)
- ssrp1a (structure specific recognition protein 1a)
- lft2 (lefty2)
- otol1a (otolin 1a)
- bmp4 (bone morphogenetic protein 4)
- tbx16l (T-box transcription factor 16, like)
- hdac1 (histone deacetylase 1)
- fgf8a (fibroblast growth factor 8a)
- tbx20 (T-box transcription factor 20)
- gata5 (GATA binding protein 5)
- hes1 (hes family bHLH transcription factor 1)
- mespaa (mesoderm posterior aa)
- hspb1 (heat shock protein family B (small) member 1)
- wls (Wnt ligand secretion mediator)
- dld (deltaD)
- dlx2a (distal-less homeobox 2a)
- ednraa (endothelin receptor type Aa)
- myod1 (myogenic differentiation 1)
- msna (moesin a)
- sox32 (SRY-box transcription factor 32)
- wnt11 (wingless-type MMTV integration site family, member 11)
- ctcf (CCCTC-binding factor (zinc finger protein))
- cdx1a (caudal type homeobox 1a)
- efnb2b (ephrin B2b)
- hspb7 (heat shock protein family B (small) member 7)
- hes3 (hes family bHLH transcription factor 3)
- gpc4 (glypican 4)
- actn2b (actinin, alpha 2b)
- selenon (selenoprotein N)
- nkx2.7 (NK2 transcription factor related 7)
- sall4 (spalt-like transcription factor 4)
- dvl2 (dishevelled segment polarity protein 2)
- srgap2 (SLIT-ROBO Rho GTPase activating protein 2)
- fgf10a (fibroblast growth factor 10a)
- slc4a2a (solute carrier family 4 member 2a)
- dpy30 (dpy-30 histone methyltransferase complex regulatory subunit)
- tbxta (T-box transcription factor Ta)
- sae1 (SUMO1 activating enzyme subunit 1)
- gar1 (GAR1 ribonucleoprotein)
- nkx2-5 (NK2 homeobox 5)
- sulf1 (sulfatase 1)
